# regulation of response to wounding

Organism: Sus scrofa
Source: Gene Ontology annotations
Aspect: biological process
Evidence codes: IEA electronic annotation

Any process that modulates the frequency, rate or extent of response to wounding.

Genes annotated directly (1):
- IL10 (interleukin 10): involved in, IEA

Further genes annotated to more specific terms (89):
ABHD17A, ACTG1, ADAMTS18, ADRA2A, ADTRP, ALOX12, ALOX5, ANXA1, APOE, APOH, ARFGEF1, ARHGEF2, C1QTNF1, CADM4, CCN4, CD109, CD24, CD9, CLDN1, CLEC7A, CNTF, CPB2, CRK, DMTN, DSC2,
DUOX1, EMILIN2, ENPP4, EPHA4, EPHB2, EPPK1, EXTL3, F11, F12, F2, F2R, F2RL1, F3, FERMT1, FERMT2, FGA, FGG, FIGNL2, FOXA2, FOXC2, HBEGF, HPSE, HRG, IL33, INPP5F,
INSL3, ITGB1, KANK1, KLKB1, KNG1, KREMEN1, MDK, MMRN1, MTOR, MYLK, MYOZ1, NFE2L2, PDGFB, PDGFRA, PHLDB2, PLAU, PLG, PRKCE, PROC, PTN, PTPN6, RTN4R, SCARF1, SERPINC1, SERPINE1,
SERPINE2, SERPINF2, SH2B3, STK24, THBD, THBS1, TINCR, TMEM97, TMX1, TNF, TNFRSF12A, VIL1, VTN, XBP1

Identifier: GO:1903034
Synonyms: regulation of physiological response to wounding
Parent terms: is a regulation of response to stress
Regulates: regulates response to wounding
Child terms with annotated genes: regulation of axon regeneration (9); regulation of wound healing (76); regulation of inflammatory response to wounding (6); negative regulation of response to wounding (45); positive regulation of response to wounding (42)
